# BI00047804

Organism: Homo sapiens
Source: Probes & Drugs

Targets (7):
- CLK4 (CDC like kinase 4): inhibitor; biochemical pActivity 6.48
- CLK1 (CDC like kinase 1): inhibitor; biochemical pActivity 6.38
- NEK3 (NIMA related kinase 3): inhibitor; biochemical pActivity 5.88
- PIK3CA (phosphatidylinositol-4,5-bisphosphate 3-kinase catalytic subunit alpha): inhibitor
- PIK3CG (phosphatidylinositol-4,5-bisphosphate 3-kinase catalytic subunit gamma): inhibitor; biochemical pActivity 6.94
- CLK3 (CDC like kinase 3): inhibitor
- NEK5 (NIMA related kinase 5): inhibitor
